UDP phosphatase activity
Homo sapiens, Gene Ontology annotations

Catalysis of the reaction: UDP + H2O = UMP + phosphate.

Identifier: GO:0045134
Synonyms: UDP phosphohydrolase activity; uridine-diphosphatase activity
Parent terms: is a nucleoside diphosphate phosphatase activity
Aspect: molecular function
Evidence codes: EXP inferred from experiment; IBA biological aspect of ancestor; IDA direct assay; IEA electronic annotation; ISS sequence or structural similarity

Genes annotated directly (9):
- ENTPD5 (ectonucleoside triphosphate diphosphohydrolase 5): enables, IDA PMID:10400613; IDA PMID:15698960; ISS; IBA; 1 more
- ENTPD2 (ectonucleoside triphosphate diphosphohydrolase 2): enables, EXP PMID:10510450; IBA; IEA
- ENTPD4 (ectonucleoside triphosphate diphosphohydrolase 4): enables, IDA PMID:10858452; IDA PMID:9556635; IBA; IEA
- ENTPD6 (ectonucleoside triphosphate diphosphohydrolase 6): enables, EXP PMID:10948193; IDA PMID:14529283; IBA; IEA
- ENTPD7 (ectonucleoside triphosphate diphosphohydrolase 7): enables, IBA
- CANT1 (calcium activated nucleotidase 1): enables, IDA PMID:15248776; IBA; IEA
- ENTPD8 (ectonucleoside triphosphate diphosphohydrolase 8): enables, EXP PMID:17095758; IBA; IEA
- ENTPD3 (ectonucleoside triphosphate diphosphohydrolase 3): enables, EXP PMID:10231536; EXP PMID:11300774; IBA; IEA
- ENTPD1 (ectonucleoside triphosphate diphosphohydrolase 1): enables, ISS; IBA; IEA
